# acyl-CoA dehydrogenase activity (GO:0003995)

Organism: Drosophila melanogaster
Source: FlyEnrichr library GO Molecular Function 2018
Set type: genes annotated to a Gene Ontology molecular function

Genes (11):
- ACOX1 (acyl-CoA oxidase 1)
- Acox3 (Acyl-CoA oxidase 3)
- Acox57D-d (acyl-Coenzyme A oxidase at 57D distal)
- Acox57D-p (acyl-Coenzyme A oxidase at 57D proximal)
- CG17544 (uncharacterized protein)
- CG4586 (uncharacterized protein)
- CG4860 (uncharacterized protein)
- CG6638 (uncharacterized protein)
- CG9547 (uncharacterized protein)
- Egm (Enigma)
- Mcad (Medium-chain acyl-CoA dehydrogenase)
